Organism: Homo sapiens
Source: miEAA, NPInter mature

microRNAs (61):
- hsa-miR-106a-3p
- hsa-miR-1246
- hsa-miR-1271-5p
- hsa-miR-130a-3p
- hsa-miR-132-3p
- hsa-miR-139-3p
- hsa-miR-146b-3p
- hsa-miR-16-2-3p
- hsa-miR-182-3p
- hsa-miR-194-3p
- hsa-miR-195-3p
- hsa-miR-2053
- hsa-miR-212-3p
- hsa-miR-216b-5p
- hsa-miR-221-3p
- hsa-miR-301a-3p
- hsa-miR-301b-3p
- hsa-miR-302b-3p
- hsa-miR-302d-3p
- hsa-miR-3065-3p
- hsa-miR-30a-3p
- hsa-miR-30d-3p
- hsa-miR-30e-3p
- hsa-miR-31-3p
- hsa-miR-3125
- hsa-miR-3128
- hsa-miR-3136-5p
- hsa-miR-3148
- hsa-miR-3170
- hsa-miR-323a-3p
- hsa-miR-33a-3p
- hsa-miR-367-3p
- hsa-miR-374a-3p
- hsa-miR-377-3p
- hsa-miR-4257
- hsa-miR-4261
- hsa-miR-4276
- hsa-miR-448
- hsa-miR-449b-3p
- hsa-miR-466
- hsa-miR-493-3p
- hsa-miR-495-3p
- hsa-miR-499a-3p
- hsa-miR-506-3p
- hsa-miR-519a-3p
- hsa-miR-519b-3p
- hsa-miR-519c-3p
- hsa-miR-548b-3p
- hsa-miR-548c-3p
- hsa-miR-550a-5p
- hsa-miR-569
- hsa-miR-582-3p
- hsa-miR-590-3p
- hsa-miR-591
- hsa-miR-592
- hsa-miR-607
- hsa-miR-616-3p
- hsa-miR-618
- hsa-miR-877-3p
- hsa-miR-9-3p
- hsa-miR-96-3p

microRNA set: THBS2
